Disease: Mucopolysaccharidosis-like syndrome with congenital heart defects and hematopoietic disorders
Species: Homo sapiens
Database: Orphanet rare diseases and associated genes
Description: A rare genetic disease characterized by early-onset respiratory difficulties and frequent respiratory infections, congenital heart defects, dysostosis multiplex, hepatosplenomegaly, renal involvement, hematopoietic abnormalities, facial dysmorphism (coarse facial features, large forehead, synophrys, long eyelashes, broad nasal bridge, macroglossia, short neck, and low hairline), and global developmental delay. Laboratory examination shows increased urinary excretion of glycosaminoglycans and increased plasma heparan sulfate, but no lysosomal enzyme deficiency. The disease is usually fatal in the first years of life.
Identifier: ORPHA:505248
Parent terms: is a Dysostosis with predominant vertebral and costal involvement; is a Multiple congenital anomalies/dysmorphic syndrome-intellectual disability; is a Genetic multiple congenital anomalies/dysmorphic syndrome-intellectual disability; is a Rare genetic respiratory disease; is a Rare pulmonary disease

Associated genes (1):
- VPS33A (VPS33A core subunit of CORVET and HOPS complexes): disease-causing germline mutation(s), PMID:28013294
